Organism: Sus scrofa
Source: Gene Ontology annotations
Aspect: biological process
Evidence codes: IBA biological aspect of ancestor

Genes annotated directly (3):
- WIPI1 (WD repeat domain, phosphoinositide interacting 1): involved in, IBA
- ATG3 (autophagy related 3): involved in, IBA
- WDR45 (WD repeat domain 45): involved in, IBA

Further genes annotated to more specific terms (16):
ATG2A, ATG2B, ATG4A, ATG4B, ATG4C, ATG4D, ATG5, ATG7, ATG9A, ATG9B, RB1CC1, SNX30, SNX7, ULK1, ULK2, ULK3

GO term: nucleophagy
A form of autophagy, by which damaged or non-essential parts of the nucleus, or even an entire nucleus is degraded.
Identifier: GO:0044804
Synonyms: autophagy of nucleus
Parent terms: is a macroautophagy
Child terms with annotated genes: piecemeal microautophagy of the nucleus (16)
